squamous metaplasia of prostate gland
Mus musculus, Mouse Genome Informatics, Mammalian Phenotype annotations of single-gene genotypes

a benign non-cancerous transformation of the prostatic glandular epithelium into stratified squamous epithelium

Identifier: MP:0013322
Parent terms: is a abnormal prostate gland morphology

Genes whose perturbation gives this phenotype (1):
- Rarg (retinoic acid receptor, gamma): Rarg<tm1Ipc>/Rarg<tm1Ipc> PMID:8388780; Rarg<tm3.1Ipc>/Rarg<tm3.1Ipc> PMID:11857788; Rarg<tm1Blt>/Rarg<tm1Blt> PMID:7631783
